# regulation of cellular metabolic process (GO:0031323)

Organism: Drosophila melanogaster
Source: FlyEnrichr library GO Biological Process GeneRIF Predicted zscore
Set type: genes predicted for the term from their co-expression with genes already linked to it

Genes (65):
- ush (u-shaped)
- loco (locomotion defects)
- zfh1 (Zn finger homeodomain 1)
- Tis11 (Tis11 zinc finger protein)
- Src42A (Src oncogene at 42A)
- ex (expanded)
- inc (insomniac)
- Klp61F (Kinesin-like protein at 61F)
- Moe (Moesin)
- Wnt5 (Wnt oncogene analog 5)
- Ge-1 (Ge-1)
- SMC1 (Structural maintenance of chromosomes 1)
- babo (baboon)
- Eb1 (Eb1)
- Spc105R (Spc105-related)
- Pabp2 (Pabp2)
- Vang (Van Gogh)
- Rab35 (Rab35)
- AGO2 (Argonaute 2)
- Rac1 (Rac1)
- Arf1 (ADP ribosylation factor 1)
- cpb (capping protein beta)
- cpa (capping protein alpha)
- Sec6 (Secretory 6)
- Iswi (Imitation SWI)
- Cul4 (Cullin 4)
- Akap200 (A kinase anchor protein 200)
- CycY (Cyclin Y)
- spi (spitz)
- kibra (kibra)
- Akt (Akt kinase)
- kuz (kuzbanian)
- robo1 (roundabout 1)
- ena (enabled)
- Cdc42 (Cell division cycle 42)
- Ssu72 (Ssu72 CTD phosphatase)
- Rip11 (Rab11 interacting protein)
- tsh (teashirt)
- Pak3 (Pak3)
- sd (scalloped)
- Notum (notum)
- Dark (Death-associated APAF1-related killer)
- SAK (Sak kinase)
- Prosap (prosap)
- emb (embargoed)
- aop (anterior open)
- Rab11 (Rab11)
- E2f1 (E2F transcription factor 1)
- step (steppke)
- sqd (squid)
- tara (taranis)
- pnr (pannier)
- Strica (Ser/Thr-rich caspase)
- Lam (Lamin)
- yki (yorkie)
- Pp1-87B (Protein phosphatase 1 at 87B)
- Mo25 (Mo25)
- CG3251 (uncharacterized protein)
- scra (scraps)
- Pat1 (Protein interacting with APP tail-1)
- Rap1 (Rap1 GTPase)
- vimar (visceral mesodermal armadillo-repeats)
- Hipk (Homeodomain interacting protein kinase)
- RhoGAP18B (Rho GTPase activating protein at 18B)
- drk (downstream of receptor kinase)
